Relations of Homo sapiens MIRLET7F1 in curated interaction databases, through Pathway Commons

MIRLET7F1 interacts with ADARB1 (BioGRID) [PMID 28431233]; AIMP1 (BioGRID) [PMID 28431233]; AIMP2 (BioGRID) [PMID 28431233]; APOBEC3B (BioGRID) [PMID 28431233]; ATF1 (BioGRID) [PMID 28431233]; ATXN2L (BioGRID) [PMID 28431233]; C1QBP (BioGRID) [PMID 28431233]; CELF1 (BioGRID) [PMID 28431233]; DARS1 (BioGRID) [PMID 28431233]; DDX1 (BioGRID) [PMID 28431233]; DDX21 (BioGRID) [PMID 28431233]; DDX3X (BioGRID) [PMID 28431233]; DDX3Y (BioGRID) [PMID 28431233]; DHX37 (BioGRID) [PMID 28431233]; EIF2AK2 (BioGRID) [PMID 28431233]; EPRS1 (BioGRID) [PMID 28431233]; ERAL1 (BioGRID) [PMID 28431233]; FAM98A (BioGRID) [PMID 28431233]; FAM98B (BioGRID) [PMID 28431233]; FUS (BioGRID) [PMID 28431233]; G3BP2 (BioGRID) [PMID 28431233]; HARS2 (BioGRID) [PMID 28431233]; HNRNPA0 (BioGRID) [PMID 28431233]; HNRNPA1 (BioGRID) [PMID 28431233]; HNRNPA2B1 (BioGRID) [PMID 28431233].
MIRLET7F1 interacts with HNRNPA3 (BioGRID) [PMID 28431233]; HNRNPF (BioGRID) [PMID 28431233]; HNRNPH1 (BioGRID) [PMID 28431233]; HNRNPH2 (BioGRID) [PMID 28431233]; HNRNPH3 (BioGRID) [PMID 28431233]; HNRNPK (BioGRID) [PMID 28431233]; HNRNPL (BioGRID) [PMID 28431233]; HNRNPM (BioGRID) [PMID 28431233]; HNRNPR (BioGRID) [PMID 28431233]; IARS1 (BioGRID) [PMID 28431233]; IGF2BP1 (BioGRID) [PMID 28431233]; IGF2BP2 (BioGRID) [PMID 28431233]; IGF2BP3 (BioGRID) [PMID 28431233]; KARS1 (BioGRID) [PMID 28431233]; KNOP1 (BioGRID) [PMID 28431233]; LARP7 (BioGRID) [PMID 28431233]; LARS1 (BioGRID) [PMID 28431233]; LIN28A (BioGRID) [PMID 28431233]; LIN28B (BioGRID) [PMID 28431233]; LRPPRC (BioGRID) [PMID 28431233]; MARS1 (BioGRID) [PMID 28431233]; MATR3 (BioGRID) [PMID 28431233]; MSI1 (BioGRID) [PMID 28431233]; MSI2 (BioGRID) [PMID 28431233]; MYEF2 (BioGRID) [PMID 28431233].
MIRLET7F1 interacts with NOL6 (BioGRID) [PMID 28431233]; NONO (BioGRID) [PMID 28431233]; NUDT16L1 (BioGRID) [PMID 28431233]; NUDT21 (BioGRID) [PMID 28431233]; NUFIP2 (BioGRID) [PMID 28431233]; PDCD11 (BioGRID) [PMID 28431233]; PGAM5 (BioGRID) [PMID 28431233]; PLOD1 (BioGRID) [PMID 28431233]; PRMT1 (BioGRID) [PMID 28431233]; PTBP1 (BioGRID) [PMID 28431233]; PUM1 (BioGRID) [PMID 28431233]; PUM2 (BioGRID) [PMID 28431233]; PURA (BioGRID) [PMID 28431233]; QARS1 (BioGRID) [PMID 28431233]; RARS1 (BioGRID) [PMID 28431233]; RBFOX2 (BioGRID) [PMID 28431233]; RBM14 (BioGRID) [PMID 28431233]; RBM14-RBM4 (BioGRID) [PMID 28431233]; RBM4 (BioGRID) [PMID 28431233]; RBM47 (BioGRID) [PMID 28431233]; RTCA (BioGRID) [PMID 28431233]; RTCB (BioGRID) [PMID 28431233]; SART3 (BioGRID) [PMID 28431233]; SF3B1 (BioGRID) [PMID 28431233]; SF3B2 (BioGRID) [PMID 28431233].
MIRLET7F1 interacts with SF3B3 (BioGRID) [PMID 28431233]; SF3B4 (BioGRID) [PMID 28431233]; SFPQ (BioGRID) [PMID 28431233]; SPOUT1 (BioGRID) [PMID 28431233]; STRBP (BioGRID) [PMID 28431233]; SUGP2 (BioGRID) [PMID 28431233]; SYNCRIP (BioGRID) [PMID 28431233]; TAF15 (BioGRID) [PMID 28431233]; TRA2A (BioGRID) [PMID 28431233]; TRA2B (BioGRID) [PMID 28431233]; TUT4 (BioGRID) [PMID 28431233]; TUT7 (BioGRID) [PMID 28431233]; U2SURP (BioGRID) [PMID 28431233]; UPF1 (BioGRID) [PMID 28431233]; UTP20 (BioGRID) [PMID 28431233]; YBX1 (BioGRID) [PMID 28431233]; YBX2 (BioGRID) [PMID 28431233]; YBX3 (BioGRID) [PMID 28431233]; ZFR (BioGRID) [PMID 28431233]; ZNF346 (BioGRID) [PMID 28431233].